GO term: amine transport
Species: Schizosaccharomyces pombe
Database: Gene Ontology annotations
Description: The directed movement of amines, including polyamines, organic compounds containing one or more amino groups, into, out of or within a cell, or between cells, by means of some agent such as a transporter or pore.
Identifier: GO:0015837
Parent terms: is a nitrogen compound transport
Child terms with annotated genes: methylammonium transport (2)
Aspect: biological process
Evidence codes: NAS non-traceable author statement

Genes annotated directly (1):
- thi7 (transporter Thi7): involved in, NAS

Further genes annotated to more specific terms (2):
amt2, amt3
